TRERF1 (Homo sapiens): relations recorded in MSigDB transcription factor motif sets

TRERF1 has its expression controlled by AR; CDX2; CEBPG; DDIT3; ESRRA; ETS2; FOXC1; FOXF2; FOXJ2; FOXO1; FOXO4; FOXQ1; GATA1; GATA4; GFI1; HMX1; HSF1; HSF2; MAF; MAZ; MEIS1; MSX1; MYOD1; NF1; NHLH1.
TRERF1 has its expression controlled by PAX4; PAX6; PAX8; PBX1; PITX2; POU2F1; PTF1A; REPIN1; RFX1; RREB1; SOX5; SP1; SP3; SREBF1; STAT4; STAT6; TCF3; TEF; TFAP2A; TFAP2C; TFCP2; TP53; VDR; ZEB1; ZHX2.
TRERF1 has its expression controlled by ZIC1; ZIC2; ZIC3; ZNF384.